Organism: Mus musculus
Source: miEAA, Cellular miRNAome Highly expressed mature

microRNAs (8):
- mmu-let-7c-5p
- mmu-let-7f-5p
- mmu-let-7i-5p
- mmu-miR-100-5p
- mmu-miR-143-3p
- mmu-miR-199a-3p
- mmu-miR-21a-5p
- mmu-miR-27a-3p

microRNA set: Highly expressed in Fibroblast dermal neonatal
